# uterine fibroid

Organism: Homo sapiens
Source: Alliance of Genome Resources disease annotations
Evidence codes: IAGP association of genotype and phenotype; IEA electronic annotation; IEP expression pattern

An uterine benign neoplasm derived from the smooth muscle layer of the uterus.

Associated genes (12):
- ADA (adenosine deaminase): implicated, IAGP PMID:26918693
- BET1L (Bet1 golgi vesicular membrane trafficking protein like): implicated, IAGP PMID:23892540
- COL4A1 (collagen type IV alpha 1 chain): marker, IEP PMID:23818951 | implicated, IAGP PMID:23818951
- COL4A2 (collagen type IV alpha 2 chain): marker, IEP PMID:23818951 | implicated, IAGP PMID:23818951
- COL6A3 (collagen type VI alpha 3 chain): implicated, IAGP PMID:23818951 | marker, IEP PMID:23818951
- DAPK1 (death associated protein kinase 1): implicated, IAGP PMID:23818951 | marker, IEP PMID:23818951
- GSTM5 (glutathione S-transferase mu 5): implicated, IAGP PMID:23818951 | marker, IEP PMID:23818951
- IRS1 (insulin receptor substrate 1): marker, IEP PMID:23818951 | implicated, IAGP PMID:23818951
- NTM (neurotrimin): marker, IEP PMID:32033718
- NUAK1 (NUAK family kinase 1): marker, IEP PMID:23818951 | implicated, IAGP PMID:23818951
- TNRC6B (trinucleotide repeat containing adaptor 6B): implicated, IAGP PMID:23892540
- TSC2 (TSC complex subunit 2): implicated via orthology, IEA based on Tsc2 (Mmu)

Further genes annotated to more specific terms (1):
BCL2L1

Identifier: DOID:13223
Synonyms: leiomyoma of corpus uteri; plexiform leiomyoma; UL; uterine fibroids; uterine leiomyoma; uterus fibroma
Parent terms: is a fibroma; is a uterine benign neoplasm; is a leiomyoma
Child terms with annotated genes: subserous uterine fibroid (1); uterus interstitial leiomyoma (1)
